PD229269
Homo sapiens, Probes & Drugs

Targets (9):
- ALOX12 (arachidonate 12-lipoxygenase, 12S type): biochemical pActivity 4.65
- HTT (huntingtin): biochemical pActivity 4.45
- KMT2A (lysine methyltransferase 2A): biochemical pActivity 4.8
- LMNA (lamin A/C): biochemical pActivity 4.6
- MAPT (microtubule associated protein tau): biochemical pActivity 4.82
- MEN1 (menin 1): biochemical pActivity 4.8
- NPSR1 (neuropeptide S receptor 1): biochemical pActivity 4.6
- RORC (RAR related orphan receptor C): biochemical pActivity 5.42
- SMN1 (survival of motor neuron 1, telomeric): biochemical pActivity 6.75
